Predisposition to invasive fungal disease due to CARD9 deficiency ORPHA:457088
Homo sapiens, Enrichr library Orphanet Augmented 2021

Set type: genes associated with a disease
Resource: http://www.orphadata.org/

Genes (101):
FES HK3 MYO9B RGS19 SPI1 DOK1 NADK SIGLEC5 WDR81 EFHD2 ARAP1 CNPY3 CEACAM4 IMPDH1 TSC22D4 NFAM1 PRMT2IP CD300LF ANKRD13D SIGLEC22P LILRA2 SIRPD PILRA RNF166 IGFLR1
RAB44 MAN2B1 DOK3 TRAPPC14 PRAM1 ARRDC1 TCIRG1 RELT FERMT3 VASP UNC93B1 MAP3K11 IKBKG RASGRP4 TOR2A WAS LYL1 SIRT7 GRK2 LINGO3 TRABD STX10 SLC12A9 SIPA1 PPP6R1
GMIP CSK MYO1F MMP25 CORO7 OSCAR CLCN7 CD300LB LRCH4 GPBAR1 IL17RA ZBTB48 ARHGAP45 FMNL1 CYBC1 SAP25 MIIP ABCD1 C19orf38 SBNO2 P2RY11 CD33 TMEM86B ATG16L2 CEBPE
FUT7 ARHGEF1 AP5Z1 PEAK3 AC018755 OGFR TYK2 TEPSIN SHKBP1 SH3BP1 RHOG GRB2 ELL ARHGAP4 SOWAHD HDAC10 APOBR GRK6 CD300C ALDH16A1 AP5B1 TRMT2A PPM1F RNPEPL1 ABHD16B
CARD9
